# ventriculomegaly - cystic kidney disease

Organism: Homo sapiens
Source: Rat Genome Database disease ontology annotations
Evidence codes: EXP inferred from experiment; IAGP association of genotype and phenotype

A syndrome characterized by onset in utero of dilated cerebral ventricles and microscopic renal tubular cysts that has material basis in homozygous or compound heterozygous mutation in the CRB2 gene on chromosome 9q33.3.

Genes annotated directly (1):
- CRB2 (crumbs cell polarity complex component 2): EXP from CTD; IAGP from ClinVar; IAGP from OMIM; 5 more

Identifier: DOID:0111625
Synonyms: congenital nephrosis-cerebral ventriculomegaly syndrome; cystic kidney disease with ventriculomegaly; VMCKD
Parent terms: is a autosomal recessive disease; is a hydrocephalus; is a syndrome; is a cystic kidney disease; is a Ventriculomegaly
